Organism: Homo sapiens
Source: DisGeNET, all sources
Class: Finding

Score 0.1 to 0.3 (7):
- APOE (apolipoprotein E)
- AR (androgen receptor)
- SNRPE (small nuclear ribonucleoprotein polypeptide E)
- TBX3 (T-box transcription factor 3)
- GJB6 (gap junction protein beta 6)
- ZBTB20 (zinc finger and BTB domain containing 20)
- PPP2R3C (protein phosphatase 2 regulatory subunit B''gamma)

Disease: Absent axillary hair
UMLS: C1859392
